NIFLUMIC ACID
Homo sapiens, Probes & Drugs

Targets (31):
- ALDH1A1 (aldehyde dehydrogenase 1 family member A1): biochemical pActivity 4.7
- ANO1 (anoctamin 1): inhibitor
- CLCN1 (chloride voltage-gated channel 1): blocker
- CLCNKA (chloride voltage-gated channel Ka): blocker, inducer, activator
- CLCNKB (chloride voltage-gated channel Kb): activator
- CYP1A2 (cytochrome P450 family 1 subfamily A member 2): biochemical pActivity 5.3
- CYP2C9 (cytochrome P450 family 2 subfamily C member 9): biochemical pActivity 4.5
- CYP3A4 (cytochrome P450 family 3 subfamily A member 4): biochemical pActivity 5.1
- DHODH (dihydroorotate dehydrogenase (quinone)): biochemical pActivity 4.77
- GMNN (geminin DNA replication inhibitor): biochemical pActivity 4.7
- GPR35 (G protein-coupled receptor 35): biochemical pActivity 5.96; cellular pActivity 5.13
- HIF1A (hypoxia inducible factor 1 subunit alpha): biochemical pActivity 5.0
- KCNQ1 (potassium voltage-gated channel subfamily Q member 1): activator
- KCNT2 (potassium sodium-activated channel subfamily T member 2): agonist; biochemical pActivity 8.68
- KMT2A (lysine methyltransferase 2A): biochemical pActivity 4.7
- LEF: biochemical pActivity 4.5
- LMNA (lamin A/C): biochemical pActivity 4.85
- MEN1 (menin 1): biochemical pActivity 4.7
- NFKB1 (nuclear factor kappa B subunit 1): biochemical pActivity 5.65
- PKM (pyruvate kinase M1/2): biochemical pActivity 7.6
- PLA2G1B (phospholipase A2 group IB): inhibitor
- PMP22 (peripheral myelin protein 22): biochemical pActivity 4.42
- PTGS1 (prostaglandin-endoperoxide synthase 1): biochemical pActivity 4.52; cellular pActivity 5.97
- PTGS2 (prostaglandin-endoperoxide synthase 2): inhibitor; biochemical pActivity 5.03; cellular pActivity 6.04
- RORC (RAR related orphan receptor C): biochemical pActivity 4.45
- SOX18 (SRY-box transcription factor 18): cellular pActivity 4.3
- TEAD4 (TEA domain transcription factor 4): biochemical pActivity 4.55; cellular pActivity 4.55
- TRPA1 (transient receptor potential cation channel subfamily A member 1): activator
- TRPC4 (transient receptor potential cation channel subfamily C member 4): antagonist
- TTR (transthyretin): biochemical pActivity 6.54
- UGT1A1 (UDP glucuronosyltransferase family 1 member A1): cellular pActivity 4.58
